roof of mouth development
Danio rerio, ZFIN single-gene phenotypes, by affected structure or process

The biological process whose specific outcome is the progression of the roof of the mouth from an initial condition to its mature state. This process begins with the formation of the structure and ends with the mature structure. The roof of the mouth is the partition that separates the nasal and oral cavities.

Identifier: GO:0060021
Synonyms: palatum development
Parent terms: is a animal gross anatomical part developmental process
Aspect: biological process

Genes whose perturbation gives this phenotype (6):
- smad5 (SMAD family member 5): (disrupted) smad5<b1100/b1100> ZDB-PUB-111027-51
- faf1 (Fas associated factor 1): (disrupted) WT + MO1-faf1 ZDB-PUB-110214-3; (disrupted) WT + MO2-faf1 ZDB-PUB-110214-3; (disrupted) WT + MO2-faf1 + MO5-tp53 ZDB-PUB-110214-3; 1 more
- mir140 (microRNA 140): (disrupted) ba2Tg/+ + MO1-mir140 ZDB-PUB-080227-18
- pdgfaa (platelet-derived growth factor alpha polypeptide a): (disrupted) WT + MO1-pdgfaa ZDB-PUB-080227-18
- capzb (capping actin protein of muscle Z-line subunit beta): (process quality) capzb<hi1858bTg/hi1858bTg> ZDB-PUB-160114-5
- pdgfra (platelet-derived growth factor receptor, alpha polypeptide): (decreased process quality) pdgfra<b1059/b1059>; y1Tg ZDB-PUB-160315-9; (disrupted) pdgfra<b1059/b1059> (AB) ZDB-PUB-080227-18
